GO term: cellular response to bacterial lipopeptide
Species: Gallus gallus
Database: Gene Ontology annotations
Description: Any process that results in a change in state or activity of a cell (in terms of movement, secretion, enzyme production, gene expression, etc.) as a result of a bacterial lipopeptide stimulus.
Identifier: GO:0071221
Parent terms: is a response to bacterial lipopeptide; is a cellular response to bacterial lipoprotein
Child terms with annotated genes: cellular response to diacyl bacterial lipopeptide (1)
Aspect: biological process
Evidence codes: IBA biological aspect of ancestor

Genes annotated directly (2):
- TLR16 (toll like receptor 16): involved in, IBA
- TLR17 (toll like receptor 17): involved in, IBA

Further genes annotated to more specific terms (1):
CD36
